Organism: Homo sapiens
Source: Harmonizome dataset DISEASES Text-mining Gene-Disease Association Evidence Scores
Set type: disease
Association: gene-disease associations from automated text-mining of biomedical literature
Measurement: association by text-mining

Genes (94):
SLC29A3 ABCC9 UROS SURF1 UROD USP53 PRMT9 COL23A1 LRTM1 TMEM184C IGLV1-40 TRPS1 IGLV1-44 PDLIM1 EPC2 ARID1B SMARCE1 CNGA1 VPS37A KCNJ8 CASP14 ERC2 CACNA2D3 ABCA5 PHF6
CLEC2A NSDHL POMC FGF13 MYOZ2 MTX3 GALR3 ABCC8 IGKV1D-42 LRPPRC RAB3GAP1 ARID1A SETBP1 BANF1 CYP11B1 HIRA LAX1 GALR2 NPAT POU1F1 ODC1 SMARCB1 RORA SMARCA4 SOX3
MBTPS2 RGMB DPAGT1 CABIN1 TALDO1 INSR SHBG FABP2 CPOX KMT2A INS CLDN16 SIL1 NIPBL ALPG ALPP ALPL PTER STAT2 CHD7 KCNJ11 MLANA SULT2A1 BCS1L SRD5A2
IGF1 CFD CD79A ADORA1 EXT1 SOS1 PRL FST WNT5A GNRH1 TES LIG3 REN APPL1 NTF3 SMARCA2 GOLPH3 CRH EGFR

Set: hypertrichosis
